# Aristolochic Acid Nephropathy

Organism: Homo sapiens
Source: DisGeNET, all sources
Class: Disease or Syndrome

Score below 0.1, mostly text-mined (49):
TP53, TGFB1, KCNK5, NQO1, GSTT1, NLRP3, MIR192, ALB, AQP1, C3AR1, CASP1, CRP, ACE, GSTA1, GSTM1, HSPG2, LIPA, SMAD3, MECP2, NAGLU, NCK1, ABCB1, PTEN, SCN7A, SDC4,
SMN1, SMN2, TFPI, TGM2, THBS1, CRISP2, TWIST1, VEGFA, APOL1, SLIT2, GTF2IRD1, OGA, UTS2, TBC1D9, SYNM, GNMT, IL22, NBAS, SPZ1, PRSS55, NRK, MIR33A, MIR542, MIR584

UMLS: C4049993
